Organism: Mus musculus
Source: DoRothEA, low-confidence levels D and E
Confidence scale: A (highest, curated) to E (lowest, predicted from motifs or co-expression)

Confidence E, positive mode of regulation (142):
- Zfp420 (zinc finger protein 420)
- Dhfr (dihydrofolate reductase)
- Rsph3a (radial spoke 3A homolog (Chlamydomonas))
- Sall2 (spalt like transcription factor 2)
- Dema1 (DPM1 ER membrane anchor 1)
- Ift70a1 (intraflagellar transport 70A1)
- Zfp623 (zinc finger protein 623)
- Nudt12 (nudix hydrolase 12)
- Zfp14 (zinc finger protein 14)
- Vps50 (VPS50 EARP/GARPII complex subunit)
- Pxmp4 (peroxisomal membrane protein 4)
- Zbtb14 (zinc finger and BTB domain containing 14)
- Zmynd12 (zinc finger, MYND domain containing 12)
- Zfp850 (zinc finger protein 850)
- Ehhadh (enoyl-Coenzyme A, hydratase/3-hydroxyacyl Coenzyme A dehydrogenase)
- Lancl1 (LanC (bacterial lantibiotic synthetase component C)-like 1)
- L2hgdh (L-2-hydroxyglutarate dehydrogenase)
- Nubpl (nucleotide binding protein-like)
- Mppe1 (metallophosphoesterase 1)
- Zfp595 (zinc finger protein 595)
- Abhd10 (abhydrolase domain containing 10)
- Pigv (phosphatidylinositol glycan anchor biosynthesis, class V)
- C2cd5 (C2 calcium-dependent domain containing 5)
- Asf1a (anti-silencing function 1A histone chaperone)
- Hdhd2 (haloacid dehalogenase-like hydrolase domain containing 2)
- Zfp974 (zinc finger protein 974)
- Ift70a2 (intraflagellar transport 70A2)
- Orc4 (origin recognition complex, subunit 4)
- Efcab11 (EF-hand calcium binding domain 11)
- Senp8 (SUMO peptidase family member, NEDD8 specific)
- Yipf4 (Yip1 domain family, member 4)
- Primpol (primase and polymerase (DNA-directed))
- Smarca2 (SWI/SNF related BAF chromatin remodeling complex subunit ATPase 2)
- Scrn3 (secernin 3)
- Tmem232 (transmembrane protein 232)
- Dus4l (dihydrouridine synthase 4 like)
- Smc2 (structural maintenance of chromosomes 2)
- Zfp606 (zinc finger protein 606)
- Tmem144 (transmembrane protein 144)
- Igf1r (insulin-like growth factor I receptor)
- Zfp60 (zinc finger protein 60)
- Zfp626 (zinc finger protein 626)
- Rnf180 (ring finger protein 180)
- Eri2 (exoribonuclease 2)
- Trmt1l (tRNA methyltransferase 1 like)
- Bkgd (beta-keto-L-gulonate decarboxylase)
- Rpap2 (RNA polymerase II associated protein 2)
- Ermard (ER membrane associated RNA degradation)
- Rnf170 (ring finger protein 170)
- Krit1 (KRIT1, ankyrin repeat containing)
- Nicn1 (nicolin 1)
- Efcab7 (EF-hand calcium binding domain 7)
- 5730455P16Rik (RIKEN cDNA 5730455P16 gene)
- Nvl (nuclear VCP-like)
- Crot (carnitine O-octanoyltransferase)
- Dbt (dihydrolipoamide branched chain transacylase E2)
- Krcc1 (lysine-rich coiled-coil 1)
- Lhx4 (LIM homeobox protein 4)
- Atf7ip (activating transcription factor 7 interacting protein)
- Zmym4 (zinc finger, MYM-type 4)
- Usp51 (ubiquitin specific protease 51)
- Cep192 (centrosomal protein 192)
- Zmym1 (zinc finger, MYM domain containing 1)
- Pcbd2 (pterin 4 alpha carbinolamine dehydratase/dimerization cofactor of hepatocyte nuclear factor 1 alpha (TCF1) 2)
- Nudt13 (nudix hydrolase 13)
- Slx4ip (SLX4 interacting protein)
- Dusp19 (dual specificity phosphatase 19)
- Ermardl2 (ER membrane associated RNA degradation like 2)
- Tceanc2 (transcription elongation factor A (SII) N-terminal and central domain containing 2)
- Rsph3b (radial spoke 3B homolog (Chlamydomonas))
- Thnsl1 (threonine synthase-like 1 (bacterial))
- Ipp (IAP promoted placental gene)
- Etfbkmt (electron transfer flavoprotein beta subunit lysine methyltransferase)
- Carf (calcium response factor)
- Setdb2 (SET domain, bifurcated 2)
- Cxxc4 (CXXC finger 4)
- Slc24a1 (solute carrier family 24 (sodium/potassium/calcium exchanger), member 1)
- Lias (lipoic acid synthetase)
- Msh2 (mutS homolog 2)
- Mtnap1 (mitochondrial nucleoid associated protein 1)
- Bbs10 (Bardet-Biedl syndrome 10)
- Ptgr3 (prostaglandin reductase 3)
- Mettl15 (methyltransferase like 15)
- Ift70b (intraflagellar transport 70B)
- Dpy19l4 (dpy-19 like 4)
- Kbtbd7 (kelch repeat and BTB (POZ) domain containing 7)
- Synj2bp (synaptojanin 2 binding protein)
- Spg11 (SPG11, spatacsin vesicle trafficking associated)
- Usf3 (upstream transcription factor family member 3)
- Impact (impact, RWD domain protein)
- Nudt6 (nudix hydrolase 6)
- Brox (BRO1 domain and CAAX motif containing)
- Zfp607a (zinc finger protein 607A)
- Togaram1 (TOG array regulator of axonemal microtubules 1)
- Erlin2 (ER lipid raft associated 2)
- Zfp30 (zinc finger protein 30)
- Pex12 (peroxisomal biogenesis factor 12)
- Map10 (microtubule-associated protein 10)
- Cetn3 (centrin 3)
- Wdr31 (WD repeat domain 31)
- Lyrm7 (LYR motif containing 7)
- Skida1 (SKI/DACH domain containing 1)
- Zfp953 (zinc finger protein 953)
- Zfp62 (zinc finger protein 62)
- Cbr4 (carbonyl reductase 4)
- Kdm4a (lysine (K)-specific demethylase 4A)
- Pter (phosphotriesterase related)
- Ptcd2 (pentatricopeptide repeat domain 2)
- Mtres1 (mitochondrial transcription rescue factor 1)
- Casp8ap2 (caspase 8 associated protein 2)
- Wdr5b (WD repeat domain 5B)
- Mapkapk2 (MAP kinase-activated protein kinase 2)
- Gopc (golgi associated PDZ and coiled-coil motif containing)
- Arv1 (ARV1 homolog, fatty acid homeostasis modulator)
- Napepld (N-acyl phosphatidylethanolamine phospholipase D)
- Haus3 (HAUS augmin-like complex, subunit 3)
- Mrps14 (mitochondrial ribosomal protein S14)
- Kbtbd6 (kelch repeat and BTB (POZ) domain containing 6)
- Slc12a6 (solute carrier family 12, member 6)
- Irak1bp1 (interleukin-1 receptor-associated kinase 1 binding protein 1)
- Fam47e (family with sequence similarity 47, member E)
- Osgepl1 (O-sialoglycoprotein endopeptidase-like 1)
- Triqk (triple QxxK/R motif containing)
- Tfcp2 (transcription factor CP2)
- Zfp738 (zinc finger protein 738)
- Akap3 (A kinase anchor protein 3)
- Hfe (homeostatic iron regulator)
- Zfp59 (zinc finger protein 59)
- Vps52 (VPS52 GARP complex subunit)
- Ntpcr (nucleoside-triphosphatase, cancer-related)
- Zfp78 (zinc finger protein 78)
- Slc35e3 (solute carrier family 35, member E3)
- Zfp607b (zinc finger protein 607B)
- Rmi1 (RecQ mediated genome instability 1)
- Aasdh (aminoadipate-semialdehyde dehydrogenase)
- Zfp457 (zinc finger protein 457)
- Mblac2 (metallo-beta-lactamase domain containing 2)
- Isca2 (iron-sulfur cluster assembly 2)
- Tnrc6b (trinucleotide repeat containing 6b)
- Pla2g12a (phospholipase A2, group XIIA)
- Dis3l (DIS3 like exosome 3'-5' exoribonuclease)
- Sirt5 (sirtuin 5)

Transcription factor: Zfp273 (zinc finger protein 273)
